Organism: Mus musculus
Source: Enrichr library Allen Brain Atlas
Set type: genes expressed above or below the brain average in a brain structure
Resource: http://www.brain-map.org/

Up-regulated or higher (301):
Acot8, Actrt2, Adam28, Adamts18, Alppl2, Amacr, Ap4m1, Hap1, Appbp2, Ar, Arhgap27, Arhgap36, Arhgap4, Arl10, Arl6, Arvcf, Asb4, Ascl1, Avp, B3galnt1, Baiap3, Blcap, Bpifa1, C12ORF10, C17ORF80,
C5ORF42, Cabyr, Cadm1, Calcr, Cartpt, Castor1, Cav3, Cbx5, Ccdc180, Ccn4, Cct6b, Cd200, Cd8b1, Cd99l2, Cdkn2c, Cebpe, Chek1, Cldn22, Cln3, Cnn2, Colec11, Commd8, Coq8b, Cpa1, Cpne2,
Cwc15, Cyp24a1, Cyp26a1, Dcxr, Ddx19b, Ddx39b, Derl2, Dlk1, Dnajc11, Donson, Dync2h1, Eaf2, Ebf4, Ece2, Ecel1, Eef1b2, Efhd1, Efna5, Eno4, Epm2aip1, Eppin, Epx, Epyc, Ern1, Erp29,
Esr1, Fabp1, Fam53a, Fbxl4, Fbxo10, Fgd6, Fhl1, Fkbp6, Frmpd2, Fstl5, Fxyd4, Fxyd6, G6pc1, Gabrg1, Gabrq, Gad1, Gad2, Gal, Galr1, Rgs16, Gdpd2, Get1, Gnai2, Gnai3, Gnl3l,
Golga5, Gpatch2, Gpc3, Gpld1, Gpr101, Gpr22, Gpr62, Gpr87, Gpx3, Grb10, Grik1, Gsta3, Gsx1, Gtf2h2, Gtf3c5, Ngb, Haus4, Hdac6, Heatr1, Heatr6, Hesx1, Hoxa10, Hsd17b13, Idh1, Ifit1bl2,
Il13ra1, Il17b, Il27ra, Il4i1, Insl5, Ints8, Itih3, Jmjd8, KIAA0895, KIAA1024L, Kmt5c, Kprp, Krt8, Lhx6, Lmo1, LOC728392, Lrrc36, Lrrc40, Maged2, Magel2, Magohb, Marcksl1, Mesd, Mest, Mettl1,
Mmachc, Mgat1, Mpg, Mpo, Mttp, Mypn, Mzf1, N4bp2l1, Ndn, Nenf, Ngfr, Nipal4, Nipsnap3a, Nlrc5, Nlrx1, Nnat, Nr2f2, Nrg4, Nt5c1b, Ntrk1, Nts, Nupr1, Oprk1, Or51a7, Or9a2,
Otp, Oxt, P2rx1, P3h3, Pacrgl, Pak3, Parp8, Pbx1, Pcdh17, Pcdh8, Pcsk1n, Pdik1l, Pdzrn4, Peg10, Peli1, Pex7, Pgr, Plscr1, Pnck, Pnoc, Podxl2, Pola1, Ppm1m, Prlr, Prmt2,
Proc, Prpsap1, Rab27b, Rbbp6, Rbm4b, Rcn1, Reg4, Resp18, Rfesd, Rftn1, Rgs10, Rhbdd2, Ripk3, Rnpc3, Rpl3l, Rpn2, Rps12, Rps15, Rps21, Rps7, Rtl3, Rxfp3, S100pbp, Scara5, Scg2,
Sdc2, Sdc4, Sell, Sema3c, Sema4g, SERPINA1, Sfxn1, Sgcg, Sh3yl1, Shroom1, Sigirr, Slc13a1, Slc25a24, Slc25a34, Slc5a11, Slc67a1, Slc6a11, Smpd2, Spata9, Spcs2, Spink1, Spint2, Spz1, Ssbp4, Ssh1,
Stard3nl, Stat5b, Syde2, Syt10, Tac2, Tbc1d10c, Tbc1d16, Tcea1, Tex22, Tfap2e, Tfcp2, Thsd1, Tm4sf20, Tmed4, Tmem161b, Tmem176a, Tmem183a, Tmem190, Tmem209, Tmem86a, Tom1, Tpo, Trh, Trim55, Trp53bp1,
Trp73, Trpc5, Tspan10, Ttll3, Ttll4, Tubg2, Txndc2, Txndc5, Txnip, Uba1, Unc5d, Usp11, Vat1, Vat1l, Vav1, Vax1, Wdpcp, Wdr6, Wsb1, Zcchc12, Zdbf2, Zfhx3, Zfp263, Zfp57, Zmym3,
ZNF483

Down-regulated or lower (300):
Gtf2h5, St6galnac3, Mapk8, Pde7a, Krt73, Mob2, Wtap, Scn8a, Inhbb, Brsk2, Parg, Ube2g1, Polr3a, Ndufa3, Paip1, Vps18, Ccdc66, Cpeb1, Cds1, Gramd1b, Myb, Kcnj3, Pcdhb8, Acbd5, ZNF665,
Suds3, ZNF585A, Prdm15, Kyat3, Arl8b, Glt8d2, Txlna, Asap1, Tlx3, Hkdc1, Tmprss4, Ptpn14, Ugcg, Ckm, Irag2, Crhr1, Sgf29, Taf1b, Polg, Kpna2, Ksr1, Skic8, Ppfia1, Ubxn8, Erf,
Agap3, Hccs, Ppm1h, Plaa, Vax2, Nphp4, Foxk2, Kif1c, Eif4e2, Adcy1, Zc3h7b, Tcf19, Nfic, Rpp14, Zmat3, Polr2j, Sv2b, Glrx5, Kazald1, Med4, Ppm1b, Patj, Snap23, Mecr, Hdac1,
Siah2, Cog6, Ncapd3, Abcb8, Mapk13, C11ORF87, Gpr158, Mlxip, Rnf217, Gucy1a2, Ptcd3, Septin5, Polr1c, Pls1, Atg16l1, Epha8, Mucl3, Nek1, Hexa, Taf2, Mrpl3, Smad1, Trim37, Gspt1, Nploc4,
Rims1, Wwp1, Bag5, Eif1ax, Slu7, Nkiras1, Mark1, Smg6, Tbc1d12, Prrt3, ZNF180, Gtf2e1, Cbx8, Zswim7, Atp6v1g1, Sae1, Pdgfa, Ddx21, Bin3, Serf2, Dhx16, Eif2b3, Ranbp3, Nsmce2, Trak1,
Tmem216, Necab3, Nfib, Vps25, Adamts17, Tmem184c, Ccdc85b, Vps13a, Larp6, Aard, Smc2, Coq9, Dcaf6, Ccdc43, Nuak2, Mylk3, Anks1, Dexi, Exoc6b, Cd164l2, Kpna1, Mtpap, Sh3gl1, Pgs1, Dhx37,
Lrig2, Dapk3, Man2a1, Coxfa4, Notch1, Mtch2, Kmt5a, St3gal6, Pdhx, Sh3pxd2a, Zkscan3, Kcnj11, Foxi1, Uevld, Tfap2a, Usp48, Ssna1, Cep43, Rps6ka3, Septin7, Ipo7, Zfp142, Rbm41, SIAH1, Nox1,
Pygo2, Trim23, Lrrfip1, Galnt9, Jund, Dolk, Slc25a37, Apbb2, Kcnn1, Elp4, Cpeb3, Snf8, Tfip11, Rabep1, Ints6l, Rc3h1, Bicd2, C14ORF159, Zfp212, Mon1a, Rnf166, Atg9a, Sec23a, Celsr2, Eno1,
Ttc33, Scnn1b, Exoc8, Tmem170, Eml1, Cacnb4, Iffo1, Ncbp2, Prcp, Coro1b, Arhgef2, Gbf1, Gtpbp1, Kctd3, EIF2S3, Krt77, Gnb5, Rab3ip, Hdac9, Mix23, Vcpip1, Arl6ip4, Pfkfb2, Cpd, Rbfa,
Hoxd1, Uba3, Ehmt2, Dkc1, Zkscan6, Them4, Med24, Dmxl1, Gpr12, Appl1, Rwdd1, Ccdc88a, Wrap53, Grb14, Drg2, C15ORF59, Ap1g2, Paqr9, Fam98b, Chchd7, C4ORF50, Igf1r, Syt12, Scrn3, Dnaaf10,
Rbl2, Mcm2, Tnks2, Slc6a8, Rgs6, Tomm22, Ddx49, Ypel4, Ruvbl1, Zfp62, Katnb1, Psmd9, Mllt6, Yif1b, Ptk7, OR51T1, Soat1, Ntng2, Abca5, Bbs1, Capn1, Bap1, Qtman, Ttll7, Inpp4a,
Actl6a, Rad52, Mbd1, Kcnq2, Gfod1, Rpa1, Cdk5rap2, Rpgrip1, Kansl1l, Uggt2, Timm10, Kcnma1, Kcnk1, Sgpl1, Nlrp4e, Zfp407, Pole4, Zfp2, Scrt2, Tdp2, Clgn, Ugt1a6a, Stard10, Glt1d1, Nol10

Gene list: preoptic alar plate
